Organism: Homo sapiens
Source: Enrichr library PFOCR Pathways 2023
Set type: genes read from a pathway figure of a published paper
Resource: https://pfocr.wikipathways.org/

Genes (12):
- COL17A1 (collagen type XVII alpha 1 chain)
- DAB2 (DAB adaptor protein 2)
- DKK3 (dickkopf Wnt signaling pathway inhibitor 3)
- DLL1 (delta like canonical Notch ligand 1)
- EDN1 (endothelin 1)
- EDN2 (endothelin 2)
- HES1 (hes family bHLH transcription factor 1)
- LRP5 (LDL receptor related protein 5)
- LRP6 (LDL receptor related protein 6)
- MITF (melanocyte inducing transcription factor)
- NFIB (nuclear factor I B)
- SMAD2 (SMAD family member 2)

Gene list: PMC6488374 F3
Study: PMC6488374
